respiratory difficulties
Homo sapiens, Harmonizome dataset HPO Gene-Disease Associations

Link: http://compbio.charite.de/hpoweb/showterm?id=HP:0002880
Set type: phenotype
Association: gene-phenotype associations by mapping disease genes to disease phenotypes
Measurement: association by data aggregation

Genes (15):
COA5, COX10, COX14, COX20, COX6B1, CREBBP, EDA, EFTUD2, FASTKD2, PDHA1, PET100, SCO2, STAT5B, STT3B, TACO1
